GO0008645 hexose transport
Homo sapiens, miEAA, miRWalk GO mature

microRNAs (90):
hsa-let-7a-5p, hsa-let-7b-5p, hsa-let-7c-5p, hsa-let-7e-5p, hsa-let-7g-5p, hsa-miR-1-3p, hsa-miR-101-3p, hsa-miR-103a-3p, hsa-miR-106b-3p, hsa-miR-10a-5p, hsa-miR-10b-5p, hsa-miR-1180-3p, hsa-miR-122-5p, hsa-miR-1224-5p, hsa-miR-1229-3p, hsa-miR-124-3p, hsa-miR-125a-3p, hsa-miR-125a-5p, hsa-miR-125b-5p, hsa-miR-1260b, hsa-miR-1262, hsa-miR-128-3p, hsa-miR-1296-5p, hsa-miR-1301-3p, hsa-miR-143-3p,
hsa-miR-148a-3p, hsa-miR-149-5p, hsa-miR-155-5p, hsa-miR-15b-5p, hsa-miR-16-5p, hsa-miR-181a-5p, hsa-miR-183-5p, hsa-miR-185-5p, hsa-miR-186-5p, hsa-miR-18a-3p, hsa-miR-1914-5p, hsa-miR-193b-3p, hsa-miR-195-5p, hsa-miR-196a-5p, hsa-miR-20a-5p, hsa-miR-210-3p, hsa-miR-218-5p, hsa-miR-22-3p, hsa-miR-221-3p, hsa-miR-222-3p, hsa-miR-223-3p, hsa-miR-23a-3p, hsa-miR-23b-3p, hsa-miR-24-3p, hsa-miR-26a-5p,
hsa-miR-26b-5p, hsa-miR-28-5p, hsa-miR-296-3p, hsa-miR-30a-3p, hsa-miR-30a-5p, hsa-miR-30c-5p, hsa-miR-31-5p, hsa-miR-32-5p, hsa-miR-320a-3p, hsa-miR-324-3p, hsa-miR-324-5p, hsa-miR-328-3p, hsa-miR-330-3p, hsa-miR-331-3p, hsa-miR-335-5p, hsa-miR-340-5p, hsa-miR-34a-5p, hsa-miR-361-5p, hsa-miR-373-3p, hsa-miR-374b-5p, hsa-miR-375-3p, hsa-miR-378a-5p, hsa-miR-421, hsa-miR-423-3p, hsa-miR-484,
hsa-miR-615-3p, hsa-miR-652-3p, hsa-miR-708-5p, hsa-miR-744-5p, hsa-miR-766-3p, hsa-miR-769-3p, hsa-miR-877-3p, hsa-miR-9-5p, hsa-miR-92a-1-5p, hsa-miR-92a-3p, hsa-miR-92b-3p, hsa-miR-93-3p, hsa-miR-93-5p, hsa-miR-98-5p, hsa-miR-99b-5p
